# BUD31

Organism: Homo sapiens
Source: Enrichr library BioPlex 2017
Set type: proteins that physically interact with the named protein or belong to its complex
Resource: http://bioplex.hms.harvard.edu/

Genes (13):
PRPF19 SNIP1 KIAA1143 NKAPD1 SNRPA1 WDR83 TSSC4 PPIE USB1 AKIRIN2 SYF2 RNASE1 SNRPN
